Organism: Gallus gallus
Source: miRDB v6.0
Method: targets predicted by MirTarget, scored from 50 to 100; a score above 80 is most likely real

Predicted targets, score 80 to 90 (2):
SLC28A3, B4GALT6

microRNA: gga-miR-7458-5p
